Organism: Canis lupus familiaris
Source: Gene Ontology annotations
Aspect: biological process
Evidence codes: IEA electronic annotation

Genes annotated directly (1):
- AQP1 (aquaporin 1): involved in, IEA

GO term: metanephric proximal convoluted tubule segment 2 development
The process whose specific outcome is the progression of the S2 portion of the metanephric proximal convoluted tubule over time, from its formation to the mature structure. The S2 portion of the metanephric proximal tubule is involved in reabsorption of water and sodium chloride.
Identifier: GO:0072232
Synonyms: metanephric S2 development
Parent terms: is a proximal convoluted tubule segment 2 development; part of metanephric proximal convoluted tubule development
